PMC8108589 F1
Homo sapiens, Enrichr library PFOCR Pathways 2023

Study: PMC8108589
Set type: genes read from a pathway figure of a published paper
Resource: https://pfocr.wikipathways.org/

Genes (11):
IRF3 CCL4 APOE CCL12 CCL3 TLR4 TRAF6 IRAK1 CCL2 LRP1 MYD88
